# steryl-beta-glucosidase activity

Organism: Homo sapiens
Source: Gene Ontology annotations
Aspect: molecular function
Evidence codes: IDA direct assay; IEA electronic annotation; ISS sequence or structural similarity

Catalysis of the reaction: cholesteryl-beta-D-glucoside + H2O = D-glucose + cholesterol.

Genes annotated directly (2):
- GBA1 (glucosylceramidase beta 1): enables, IDA PMID:24211208; IDA PMID:26724485; IEA
- GBA2 (glucosylceramidase beta 2): enables, ISS; IEA

Identifier: GO:0050295
Synonyms: steryl-b-glucosidase activity
Parent terms: is a beta-glucosidase activity
